# lipoprotein metabolic pathway

Organism: Rattus norvegicus
Source: Rat Genome Database Pathway Ontology annotations
Evidence codes: ISO sequence orthology; ISS sequence or structural similarity

Those metabolic reactions involved in the synthesis, utilization and/or degradation of lipoproteins - any of the protein-lipid complexes. In the blood, lipoproteins carry fats essential for the cell. Genetic variability and environmental (nongenetic) factors contribute to alterations in the homeostasis of lipid metabolic pathways and constitute cardiovascular disease risk.

Genes annotated directly (12):
- Lipc (lipase C, hepatic type): ISO PMID:12642787
- Apoa4 (apolipoprotein A4): ISS PMID:16011471
- Apoa1 (apolipoprotein A1): ISS PMID:16011471
- Apoc2 (apolipoprotein C2): ISS PMID:10073946
- Apoe (apolipoprotein E): ISS PMID:16011471
- Apob (apolipoprotein B): ISS PMID:16011471
- Apoc3 (apolipoprotein C3): ISS PMID:10073946
- Apoa2 (apolipoprotein A2): ISS PMID:16011471
- Apobec1 (apolipoprotein B mRNA editing enzyme catalytic subunit 1): ISS PMID:16011471
- Apoc1 (apolipoprotein C1): ISS PMID:10073946
- Apoa5 (apolipoprotein A5): ISS PMID:16011471
- Lpl (lipoprotein lipase): ISO PMID:12483461

Further genes annotated to more specific terms (7):
Abca1, Cav1, Cav2, Cyp27a1, Lcat, Pltp, Scarb1

Identifier: PW:0000482
Parent terms: is a lipid metabolic pathway
Child terms with annotated genes: altered lipoprotein metabolic pathway (8); reverse cholesterol transport pathway (9)
